Congenital nystagmus
Homo sapiens, Human Phenotype Ontology gene annotations

Nystagmus dating from or present at birth.

Identifier: HP:0006934
Parent terms: is a Nystagmus
Child terms with annotated genes: Horizontal pendular nystagmus (9); Congenital horizontal nystagmus (2)

Genes with this phenotype in their diseases (16):
- HPS3 (HPS3 biogenesis of lysosomal organelles complex 2 subunit 1): Hermansky-Pudlak syndrome 3 (OMIM:614072, 1/1)
- LRP5 (LDL receptor related protein 5): Osteoporosis-pseudoglioma syndrome (ORPHA:2788, occasional)
- TRPV6 (transient receptor potential cation channel subfamily V member 6): hyperparathyroidism, transient neonatal (OMIM:618188, 1/6)
- PGAP1 (post-GPI attachment to proteins inositol deacylase 1): intellectual disability, autosomal recessive 42 (OMIM:615802, 1/2)
- PAX6 (paired box 6): foveal hypoplasia 1 (OMIM:136520); Autosomal dominant keratitis (ORPHA:2334, occasional)
- ZFX (zinc finger protein X-linked): intellectual developmental disorder, X-linked, syndromic 37 (OMIM:301118, 1/18)
- KRT14 (keratin 14): Autosomal dominant generalized epidermolysis bullosa simplex, severe form (ORPHA:79396, occasional)
- ROBO1 (roundabout guidance receptor 1): nystagmus, congenital, autosomal recessive (OMIM:257400)
- TBC1D24 (TBC1 domain family member 24): DOORS syndrome (ORPHA:79500, very rare)
- EXOSC9 (exosome component 9): pontocerebellar hypoplasia, type 1D (OMIM:618065, 1/3)
- HMX1 (H6 family homeobox 1): oculoauricular syndrome (OMIM:612109, 1/3)
- ATP6V1B2 (ATPase H+ transporting V1 subunit B2): DOORS syndrome (ORPHA:79500, very rare)
- AFG3L2 (AFG3 like matrix AAA peptidase subunit 2): optic atrophy 12 (OMIM:618977, 1/24)
- GRIK2 (glutamate ionotropic receptor kainate type subunit 2): neurodevelopmental disorder with impaired language and ataxia and with or without seizures (OMIM:619580, 1/11)
- KRT5 (keratin 5): Autosomal dominant generalized epidermolysis bullosa simplex, severe form (ORPHA:79396, occasional)
- FRMD7 (FERM domain containing 7): nystagmus 1, congenital, X-linked (OMIM:310700)

Further genes annotated to more specific terms (9):
- ADAR (adenosine deaminase RNA specific)
- ARHGEF2 (Rho/Rac guanine nucleotide exchange factor 2)
- CNGB3 (cyclic nucleotide gated channel subunit beta 3)
- IFT140 (intraflagellar transport 140)
- ITPR1 (inositol 1,4,5-trisphosphate receptor type 1)
- MT-ATP6 (mitochondrially encoded ATP synthase 6)
- NUP54 (nucleoporin 54)
- NUP62 (nucleoporin 62)
- TMEM106B (transmembrane protein 106B)
